Disease: Athetosis
Species: Homo sapiens
Database: DisGeNET, all sources
UMLS: C0004158
Class: Disease or Syndrome

Score 0.1 to 0.3 (38):
ACO2, KIF1A, AUH, CACNA1A, CACNA1D, CYB5A, CYB5R3, EPRS1, FOXG1, GAMT, GNAO1, KCNA1, KIF5A, PDGFB, PDGFRB, ALDH18A1, SLC6A8, SLC16A2, SLC20A2, SMPD1, SUCLA2, WARS2, CUX2, PIGN, PHGDH,
SLC17A5, UQCRQ, UBQLN2, NDE1, APTX, FOXRED1, PIGV, NGLY1, TWNK, TRAPPC11, UBA5, PRRT2, SLC46A1

Score below 0.1, mostly text-mined (1):
- NPHS1 (NPHS1 adhesion molecule, nephrin)
